Organism: Rattus norvegicus
Source: Gene Ontology annotations
Aspect: biological process
Evidence codes: ISO sequence orthology

Genes annotated directly (1):
- Cdc42 (cell division cycle 42): involved in, ISO

Genes annotated directly: acts upstream of or within, ISO (7):
Asz1, Hmga2, Fgfr2, Fgf7, Foxp2, Wnt2, Srsf6

GO term: positive regulation of epithelial cell proliferation involved in lung morphogenesis
Any process that increases the rate or frequency of epithelial cell proliferation that results in the lung attaining its shape.
Identifier: GO:0060501
Parent terms: is a positive regulation of epithelial cell proliferation; is a regulation of epithelial cell proliferation involved in lung morphogenesis
Regulates: positively regulates epithelial cell proliferation involved in lung morphogenesis
